# ARL6IP4

Organism: Homo sapiens
Source: miEAA, miRTarBase mature

microRNAs (29):
hsa-miR-6768-3p, hsa-miR-1909-3p, hsa-miR-6739-5p, hsa-miR-6722-3p, hsa-miR-6871-3p, hsa-miR-942-3p, hsa-miR-7150, hsa-miR-4717-5p, hsa-miR-92b-3p, hsa-miR-3155b, hsa-miR-6783-5p, hsa-miR-3153, hsa-miR-4271, hsa-miR-634, hsa-miR-4725-3p, hsa-miR-3065-3p, hsa-miR-671-5p, hsa-miR-7110-3p, hsa-miR-1207-5p, hsa-miR-186-5p, hsa-miR-3155a, hsa-miR-4431, hsa-miR-484, hsa-miR-4753-5p, hsa-miR-4736,
hsa-miR-6780b-5p, hsa-miR-6733-5p, hsa-miR-4763-3p, hsa-miR-1226-3p
